# cell surface receptor signaling pathway via JAK-STAT

Organism: Mus musculus
Source: Gene Ontology annotations
Aspect: biological process
Evidence codes: EXP inferred from experiment; IBA biological aspect of ancestor; IDA direct assay; IEA electronic annotation; IGI genetic interaction; IMP mutant phenotype; IPI physical interaction; ISA sequence alignment; ISO sequence orthology; ISS sequence or structural similarity; TAS traceable author statement

A cell surface receptor signaling pathway in which ligand binding causes the receptor to dimerize, bringing the receptor-associated JAKs into close proximity. The JAKs then phosphorylate and activate each other on tyrosine residues.This leads to the activation of associated STAT protein, causing the STATs to dissociate from the receptor, translocate to the nucleus. The pathway ends with regulation of target gene expression by STAT proteins.

Genes annotated directly (29):
- Clcf1 (cardiotrophin-like cytokine factor 1): acts upstream of or within, IDA PMID:10500198; ISO | involved in, IBA; IEA
- Ctr9 (CTR9 homolog, Paf1/RNA polymerase II complex component): involved in, IMP PMID:17911113
- Erbb4 (erb-b2 receptor tyrosine kinase 4): involved in, IMP PMID:10508857
- Hamp (hepcidin antimicrobial peptide): acts upstream of or within, IDA (occurs in macrophage) PMID:20530874
- Ifnb1 (interferon beta 1, fibroblast): acts upstream of, ISO | acts upstream of or within, ISO | involved in, ISO
- Ifng (interferon gamma): acts upstream of or within, ISO | involved in, IGI with Jak2 (occurs in microglial cell; part of microglial cell activation) PMID:26227742; IGI with Jak2 (occurs in microglial cell; part of positive regulation of tumor necrosis factor production; occurs in microglial cell; part of positive regulation of MHC class II biosynthetic process; occurs in microglial cell) PMID:26227742
- Ifnl2 (interferon lambda 2): involved in, IEA
- Ifnl3 (interferon lambda 3): involved in, IEA
- Il23r (interleukin 23 receptor): acts upstream of or within, ISO PMID:12023369
- Il31ra (interleukin 31 receptor A): involved in, ISS; IEA
- Il6st (interleukin 6 signal transducer): acts upstream of or within, ISO | acts upstream of positive effect, ISS; ISO | involved in, IEA; ISO
- Jak1 (Janus kinase 1): acts upstream of or within, ISO | involved in, ISS; IBA; IEA; ISO
- Jak2 (Janus kinase 2): acts upstream of or within, IMP PMID:11821424; IDA PMID:12147240; IMP PMID:15354294; IDA PMID:21606371 | involved in, IMP (part of lipopolysaccharide-mediated signaling pathway) PMID:10600756; IMP (part of type II interferon-mediated signaling pathway) PMID:11536325; IGI with Ifng (occurs in microglial cell; part of microglial cell activation) PMID:26227742; IGI with Ifng (occurs in microglial cell; part of positive regulation of tumor necrosis factor production; occurs in microglial cell; part of positive regulation of MHC class II biosynthetic process; occurs in microglial cell) PMID:26227742; 3 more
- Lep (leptin): involved in, IDA PMID:21234744
- Lif (leukemia inhibitory factor): acts upstream of, IDA PMID:8921810
- Pias1 (protein inhibitor of activated STAT 1): acts upstream of or within, ISO PMID:9724754
- Pias4 (protein inhibitor of activated STAT 4): acts upstream of or within, ISA PMID:10854042
- Pkd1 (polycystin 1, transient receptor potential channel interacting): acts upstream of or within, IDA PMID:12007403 | involved in, EXP PMID:12007403
- Pkd2 (polycystin 2, transient receptor potential cation channel): acts upstream of or within, IDA PMID:12007403 | involved in, EXP PMID:12007403
- Prlr (prolactin receptor): acts upstream of or within, IMP (occurs in mammary gland alveolus) PMID:16469767
- Prmt2 (protein arginine N-methyltransferase 2): involved in, IPI with Stat3 PMID:20798359
- Socs1 (suppressor of cytokine signaling 1): acts upstream of or within, IDA PMID:11854514
- Socs5 (suppressor of cytokine signaling 5): involved in, TAS PMID:12242343; IEA
- Stat1 (signal transducer and activator of transcription 1): involved in, IDA PMID:11972023; IBA; IEA; ISO
- Stat3 (signal transducer and activator of transcription 3): acts upstream of or within, ISO | involved in, TAS PMID:15664994; IBA; ISO
- Stat5a (signal transducer and activator of transcription 5A): acts upstream of or within, IDA (occurs in T cell) PMID:10485657 | involved in, IBA; ISO; IEA
- Stat5b (signal transducer and activator of transcription 5B): acts upstream of or within, IDA (occurs in T cell) PMID:10485657 | involved in, IBA; ISO; IEA
- Stat6 (signal transducer and activator of transcription 6): involved in, IBA; IEA; ISO
- Tyk2 (tyrosine kinase 2): acts upstream of or within, ISO | involved in, IEA; ISO

Genes annotated directly: involved in, IBA; ISO (4):
- Stat2 (signal transducer and activator of transcription 2)
- Csf2rb2 (colony stimulating factor 2 receptor, beta 2, low-affinity (granulocyte-macrophage))
- Csf2rb (colony stimulating factor 2 receptor, beta, low-affinity (granulocyte-macrophage))
- Cntf (ciliary neurotrophic factor)

Genes annotated directly: involved in, IBA (4):
Ctf1, Ctf2, Jak3, Stat4

Genes annotated directly: involved in, ISO (7):
Ager Csf2ra Fgfr3 Ghr Il15ra Il4 Tnf

Genes annotated directly: involved in, IEA; ISO (11):
- Csf2 (colony stimulating factor 2 (granulocyte-macrophage))
- Il13ra1 (interleukin 13 receptor, alpha 1)
- Il12b (interleukin 12b)
- Cd40 (CD40 antigen)
- Il5ra (interleukin 5 receptor, alpha)
- Tnfrsf1a (tumor necrosis factor receptor superfamily, member 1a)
- Il2rg (interleukin 2 receptor, gamma chain)
- Il13 (interleukin 13)
- Il4ra (interleukin 4 receptor, alpha)
- Il23a (interleukin 23, alpha subunit p19)
- Il5 (interleukin 5)

Genes annotated directly: acts upstream of or within, ISO | involved in, ISO (5):
- Il6 (interleukin 6)
- Ifnar2 (interferon (alpha and beta) receptor 2)
- Ifnar1 (interferon (alpha and beta) receptor 1)
- Il6ra (interleukin 6 receptor, alpha)
- Socs3 (suppressor of cytokine signaling 3)

Genes annotated directly: acts upstream of or within, ISO (8):
- Brd2 (bromodomain containing 2)
- Calm1 (calmodulin 1)
- Camk2a (calcium/calmodulin-dependent protein kinase II alpha)
- Ep300 (E1A binding protein p300)
- Ifngr1 (interferon gamma receptor 1)
- Loxl3 (lysyl oxidase-like 3)
- Usp1 (ubiquitin specific peptidase 1)
- Wdr48 (WD repeat domain 48)

Complexes and other annotated entities (1):
- PKD1-PKD2 Polycystin complex: involved in, EXP PMID:12007403

Further genes annotated to more specific terms (5):
Fer, Il15, Il21, Osm, Ptk6

Identifier: GO:0007259
Synonyms: JAK-STAT signal transduction; receptor signaling pathway via JAK-STAT
Parent terms: is a cell surface receptor signaling pathway via STAT
Child terms with annotated genes: tyrosine phosphorylation of STAT protein (8)
